Gene list: HYPOTHALAMUS (part 1 of 2)
Species: Homo sapiens
Database: Enrichr library TISSUES Experimental 2025
Set type: genes or proteins expressed in a tissue or cell type
Resource: https://tissues.jensenlab.org/Search

Genes (3503):
A2M, AAGAB, AARS1, ABAT, ABCB1, ABCB7, ABCF2, ABCF3, ABCG1, ABHD10, ABHD17A, ABHD17B, ABHD2, ABI2, ABLIM1, ABLIM2, ABLIM3, ABR, ABRAXAS2, ACAA1, ACAD11, ACAD9, ACADSB, ACBD5, ACBD6,
ACBD7, ACD, ACER3, ACLY, ACO2, ACOT9, ACOX1, ACSL3, ACSL4, ACSL6, ACTA2, ACTG1, ACTG2, ACTL6A, ACTN2, ACTN4, ACTR3, ACTR3B, ACVR1, ADAM17, ADAM23, ADAMTS4, ADAR, ADCY1, ADCYAP1R1,
ADD1, ADD3, ADGRB3, ADGRG1, ADGRL2, ADGRV1, ADIPOR2, AFDN, AFF3, AFG3L2, AFMID, AGAP2, AGAP3, AGGF1, AGK, AGO3, AGPAT1, AGPAT4, AGPS, AGXT, AHCYL1, AHCYL2, AHNAK2, AHSA1, AIF1,
AIF1L, AIFM1, AIG1, AKAP1, AKAP10, AKAP11, AKAP12, AKAP13, AKAP5, AKAP6, AKAP9, ALCAM, ALDH2, ALDH9A1, ALDOC, ALG2, ALKBH3, ALMS1, ALS2, AMACR, AMER2, AMFR, AMIGO1, AMN1, AMOT,
AMOTL1, AMZ2, ANAPC10, ANAPC13, ANAPC16, ANAPC4, ANAPC5, ANGEL2, ANK2, ANK3, ANKFY1, ANKH, ANKIB1, ANKLE2, ANKRD12, ANKRD13A, ANKRD28, ANKRD40, ANKRD50, ANKRD52, ANKS1B, ANO10, ANO3, ANO5, ANO6,
ANP32B, ANTXR1, ANXA4, ANXA5, ANXA6, ANXA7, AP1AR, AP1G1, AP1S1, AP1S2, AP2A1, AP2A2, AP2M1, AP3M1, AP3S1, AP3S2, AP4B1, AP4S1, APBA1, APBB1IP, APCDD1, APIP, APLF, APLP1, APLP2,
APMAP, APOD, APOE, APOLD1, APOOL, APP, APPL1, APTX, AQR, ARAP2, ARCN1, AREL1, ARF3, ARF4, ARF6, ARFGAP2, ARGLU1, ARHGAP20, ARHGAP21, ARHGAP24, ARHGAP26, ARHGAP31, ARHGAP32, ARHGAP45, ARHGDIA,
ARHGEF10, ARHGEF11, ARHGEF26, ARHGEF3, ARID4A, ARL14EP, ARL2, ARL6IP1, ARL6IP4, ARL6IP5, ARL8A, ARL8B, ARMC8, ARMC9, ARMCX5-GPRASP2, ARMCX6, ARMH4, ARNT2, ARPC2, ARPC3, ARPC5, ARPC5L, ARPP19, ARPP21, ARRB1,
ARRB2, ARRDC3, ARRDC4, ARV1, ARVCF, ASCC1, ASF1A, ASH1L, ASNS, ASRGL1, ASTN2, ATAD1, ATCAY, ATE1, ATF4, ATF6, ATF7IP, ATG16L1, ATG5, ATL1, ATL2, ATL3, ATN1, ATOX1, ATP1A2,
ATP1A3, ATP1A4, ATP1B1, ATP1B2, ATP1B3, ATP2A2, ATP2B3, ATP5F1A, ATP5F1B, ATP5F1C, ATP5F1E, ATP5IF1, ATP5MC2, ATP5MC3, ATP5ME, ATP5MF, ATP5MG, ATP5MJ, ATP5MK, ATP5PB, ATP5PD, ATP5PF, ATP5PO, ATP6AP1, ATP6AP2,
ATP6V0C, ATP6V0D1, ATP6V0E2, ATP6V1A, ATP6V1B2, ATP6V1D, ATP6V1E1, ATP6V1F, ATP6V1G2, ATP6V1H, ATP9A, ATXN10, ATXN2, AVL9, B2M, B3GALNT1, B3GALT2, B4GALT1, B4GALT6, BAALC, BABAM2, BACE1, BAG4, BAG6, BASP1,
BATF3, BAZ1A, BBS10, BBS2, BBS7, BCAP29, BCAS1, BCAS3, BCAT1, BCCIP, BCL7B, BCLAF3, BDP1, BEND6, BEX2, BEX3, BEX4, BEX5, BFAR, BHLHE22, BHLHE41, BICD1, BICRAL, BIN1, BIN3,
BLCAP, BLMH, BLOC1S2, BLVRA, BMP2K, BMPR1A, BMPR1B, BMPR2, BMS1, BNIP3L, BOD1, BOD1L1, BOLA1, BOLA3, BPGM, BPNT2, BRAF, BRCC3, BRD10, BRINP2, BRINP3, BRIP1, BRIX1, BRSK1, BRWD1,
BSCL2, BSN, BST2, BTBD1, BTBD3, BTBD7, BTBD8, BTN2A1, BTRC, BUD13, BZW1, C1QC, C1QL3, C1R, C3, CA10, CA2, CA8, CAAP1, CAB39, CAB39L, CABCOCO1, CABP1, CABP7, CACHD1,
CACNA1E, CACNA2D1, CACNA2D3, CACNB2, CACNB4, CACNG3, CACUL1, CADM1, CADM2, CADM3, CADM4, CADPS, CALB2, CALM1, CALM2, CALM3, CALN1, CALR, CALY, CAMK1D, CAMK2A, CAMK2D, CAMK2N1, CAMK4, CAMLG,
CAMSAP1, CANX, CAP1, CAPN3, CAPNS1, CAPRIN2, CARD16, CARMIL1, CARNMT1, CARNS1, CASC3, CASP4, CBLL1, CBLN4, CBX6, CBX7, CBY1, CCAR2, CCDC102B, CCDC112, CCDC12, CCDC149, CCDC167, CCDC181, CCDC3,
CCDC30, CCDC43, CCDC6, CCDC66, CCDC7, CCDC80, CCDC82, CCDC85B, CCDC88A, CCDC92, CCN2, CCN3, CCNB1IP1, CCNK, CCNT1, CCSAP, CCSER2, CCT2, CCT3, CCT4, CCT5, CCT6A, CCT7, CCT8, CD163,
CD200, CD38, CD55, CD59, CD63, CD74, CD81, CD9, CD99, CDC123, CDC23, CDC26, CDC27, CDC37L1, CDC42BPB, CDC42SE1, CDC5L, CDC73, CDH10, CDH18, CDH20, CDH6, CDH8, CDH9, CDK13,
CDK16, CDK2AP1, CDK5R1, CDK5RAP3, CDK8, CDK9, CDKAL1, CDKL2, CDKL5, CDKN1B, CDKN2AIP, CDKN2D, CDR2, CDYL, CEBPG, CEBPZ, CEMIP, CEMIP2, CENPC, CEP112, CEP120, CEP126, CEP250, CEP290, CEP43,
CEP63, CEP70, CEP97, CEPT1, CERS2, CERT1, CFAP126, CFAP210, CFAP97, CFL2, CFLAR, CGGBP1, CGNL1, CHCHD1, CHCHD4, CHCHD6, CHD1, CHD6, CHD9, CHGB, CHI3L1, CHL1, CHMP2A, CHMP5, CHN1,
CHRM3, CHST11, CHSY1, CHTF8, CIAO1, CIBAR1, CINP, CIPC, CIRBP, CIRSR, CISD1, CISD2, CKB, CLASP2, CLCN4, CLCN6, CLDN11, CLDN12, CLDN15, CLDND1, CLIC6, CLIP3, CLIP4, CLOCK, CLPX,
CLSTN1, CLSTN2, CLTA, CLTB, CLTC, CLU, CLVS2, CMC1, CMC2, CMIP, CMPK1, CMTM1, CMTM4, CNBP, CNDP1, CNDP2, CNEP1R1, CNIH3, CNKSR2, CNN1, CNNM2, CNOT11, CNOT4, CNOT8, CNTN1,
CNTN2, CNTNAP1, CNTNAP2, CNTNAP4, CNTNAP5, COA1, COA3, COA5, COA7, COBLL1, COG2, COG3, COIL, COMMD1, COPB1, COPG2, COPRS, COPS5, COPS8, COQ10B, COQ2, COQ3, CORO1C, COX16, COX4I1,
COX5A, COX5B, COX6A1, COX6B1, COX6C, COX7A2, COX7A2L, COX7B, COX8A, COXFA4, CP, CPE, CPEB4, CPLX1, CPLX2, CPNE5, CPNE6, CPNE8, CPQ, CPSF3, CPSF6, CRABP2, CRACD, CREBBP, CREBRF,
CREG1, CREG2, CRKL, CRNKL1, CRTAP, CRY1, CRYAB, CS, CSDC2, CSDE1, CSNK1G3, CSNK2B, CSRNP2, CSRNP3, CSRP1, CST3, CSTB, CSTF2T, CTDSPL2, CTNNA3, CTNNAL1, CTPS1, CTSB, CTSK, CTSZ,
CTTNBP2, CTTNBP2NL, CTXN1, CUL2, CUL4A, CUL4B, CUTC, CWC22, CWC27, CWF19L2, CX3CL1, CX3CR1, CYB5D1, CYB5D2, CYB5R3, CYBB, CYBRD1, CYCS, CYFIP2, CYLD, CYP1B1, CYP4V2, CYP7B1, CYREN, DAAM1,
DAAM2, DAD1, DBI, DBN1, DBNL, DCAF1, DCAF11, DCAF12, DCAF4, DCAF5, DCAKD, DCLK2, DCTD, DCTN2, DCTN3, DCTN4, DCTN6, DCUN1D1, DCUN1D5, DDAH1, DDHD2, DDI2, DDN, DDOST, DDR1,
DDX1, DDX10, DDX17, DDX20, DDX23, DDX24, DDX27, DDX39B, DDX5, DDX52, DDX6, DENND1A, DENND2A, DENND4A, DENND4C, DENND5A, DENND5B, DERL1, DES, DGKB, DGKG, DGKH, DHDDS, DHX35, DHX38,
DIAPH1, DIDO1, DIMT1, DIO2, DIP2B, DIPK1A, DIRAS1, DIRAS3, DIS3L, DKK3, DLC1, DLGAP1, DLGAP4, DLST, DMAC1, DMAC2, DMD, DMTF1, DNAAF1, DNAAF10, DNAAF11, DNAI4, DNAJA1, DNAJA4, DNAJB11,
DNAJB14, DNAJB4, DNAJC10, DNAJC11, DNAJC13, DNAJC14, DNAJC15, DNAJC16, DNAJC17, DNAJC18, DNAJC19, DNAJC21, DNAJC3, DNAJC5, DNAJC6, DNAJC9, DNAL1, DNAL4, DNER, DNM1, DNM2, DNM3, DNMT3A, DOC2A, DOC2B,
DOCK5, DOK6, DOP1A, DPCD, DPEP1, DPH5, DPP10, DPY19L1, DPY19L3, DPYSL2, DPYSL5, DRC11, DRC8, DRC9, DROSHA, DSE, DSPP, DSTN, DSTYK, DTD1, DTNA, DTNB, DUSP6, DVL3, DYM,
DYNC1H1, DYNC1I1, DYNC1I2, DYNC1LI2, DYNC2H1, DYNC2I1, DYNC2I2, DYNLL1, DYNLL2, DYNLRB1, DYNLT3, EBNA1BP2, EBPL, ECD, ECHDC1, ECHS1, ECI2, ECM2, EDARADD, EDEM3, EDF1, EEA1, EEF1A1, EEF1A2, EEF1AKMT1,
EEF1B2, EEF1D, EEF2, EEIG2, EFCAB11, EFCAB7, EFHD1, EFR3A, EFR3B, EGLN1, EGLN3, EHBP1L1, EHD3, EID2, EIF1B, EIF2A, EIF2S3, EIF3CL, EIF3E, EIF3F, EIF3G, EIF3H, EIF3I, EIF3J, EIF3K,
EIF3L, EIF4A1, EIF4A2, EIF4B, EIF4E3, EIF4G2, EIF4H, ELAPOR2, ELAVL1, ELAVL2, ELF2, ELL2, ELMO2, ELMOD1, ELOA, ELOVL1, ELOVL4, ELP2, ELP4, EMB, EMC1, EMC4, EMC7, EMC8, EMD,
EMP1, EMP3, EMX2, ENKUR, ENO1, ENO2, ENOPH1, ENOX2, ENPP2, ENPP5, ENSA, ENTREP1, EPAS1, EPB41L1, EPB41L3, EPB41L4A, EPC2, EPHA4, EPHA5, EPHA6, EPHA7, EPHB6, EPN2, EPS15, EPS15L1,
EPSTI1, ERBB4, ERBIN, ERC1, ERCC5, ERCC6L2, ERH, ERICH1, ERICH3, ERLIN2, ERMARD, ERMP1, ERP29, ERRFI1, ESD, ESF1, ETFB, ETNK1, ETNPPL, ETV1, ETV5, EVI2A, EVI2B, EVI5, EVL,
EXOC5, EXOC6, EXOC6B, EXOC8, EXOSC10, EXOSC2, EXTL3, EYA3, F13A1, F7, FABP3, FABP5, FABP6, FADD, FAF1, FAHD1, FAM107A, FAM107B, FAM114A1, FAM120AOS, FAM120B, FAM135A, FAM13C, FAM156B, FAM162A,
FAM168B, FAM169A, FAM171A1, FAM171B, FAM177A1, FAM181B, FAM185A, FAM193A, FAM199X, FAM204A, FAM217B, FAM219B, FAM220A, FAM241B, FAM47E-STBD1, FAM81A, FAR1, FARS2, FARSB, FASTKD2, FASTKD5, FAT3, FAU, FAXC, FAXDC2,
FBLN5, FBXL16, FBXL17, FBXL20, FBXL5, FBXO11, FBXO2, FBXO3, FBXO30, FBXO32, FBXO38, FBXO42, FBXO7, FBXO9, FBXW2, FBXW7, FCER1G, FCF1, FCGR1A, FCGR2A, FCGR3B, FDFT1, FEN1, FER, FGD4,
FGF1, FGF12, FGFBP3, FGFR1OP2, FGFR3, FGL2, FIBIN, FILIP1, FILIP1L, FIP1L1, FIS1, FKBP11, FKBP1C, FKBP2, FKBP3, FKBP5, FLOT1, FLT1, FMN2, FMNL2, FN3K, FNBP1, FNDC4, FNIP1, FNIP2,
FNTA, FOCAD, FOXG1, FOXK1, FOXN2, FPGT-TNNI3K, FPR1, FRMD4A, FRMPD4, FRRS1L, FRS2, FRZB, FTH1, FTL, FTO, FUCA1, FUNDC1, FUS, FXYD5, FYTTD1, FZD9, GABARAP, GABARAPL2, GABBR1, GABBR2,
GABPA, GABRA2, GABRA3, GABRA4, GABRA5, GABRB1, GABRB2, GABRB3, GABRG1, GABRG2, GAD1, GALK2, GALNT1, GALNT11, GAN, GANAB, GAP43, GAPDH, GARNL3, GARS1, GART, GASK1B, GATAD2A, GATM, GBP2,
GCSH, GDA, GDAP1, GDAP1L1, GDAP2, GDI1, GDI2, GEMIN6, GET1, GFAP, GFM1, GFM2, GFPT1, GFPT2, GGA3, GGACT, GGCT, GHITM, GIMAP4, GIT2, GJA1, GJB6, GLCE, GLO1, GLRX3,
GLRX5, GLUL, GLYR1, GMDS, GMEB1, GMFB, GMFG, GMNN, GMPR2, GNA13, GNAQ, GNAS, GNAZ, GNB1, GNB4, GNG2, GNG4, GNG5, GNG7, GNPTAB, GOLGA2, GOLGA7, GOLGB1, GOLIM4, GOLM1,
GOLPH3L, GOLT1A, GON4L, GOPC, GOSR1, GPALPP1, GPATCH11, GPATCH2, GPATCH2L, GPATCH4, GPATCH8, GPCPD1, GPD2, GPHN, GPKOW, GPM6A, GPM6B, GPR155, GPR158, GPR37, GPR37L1, GPRASP1, GPRASP2, GPRC5B, GPS2,
GPSM2, GPT2, GPX3, GPX4, GRAMD1B, GRHPR, GRIA2, GRIA3, GRIA4, GRID1, GRIK3, GRIN2A, GRIN2B, GRIN3A, GRINA, GRK3, GRM5, GRM8, GRPEL1, GRWD1, GSK3B, GSN, GSPT1, GSPT2, GSR,
GSTA4, GSTO1, GSTP1, GTF2A1, GTF2A2, GTF2B, GTF2E1, GTF2H1, GTF2I, GTF3A, GTF3C3, GTF3C4, GTF3C6, GTPBP1, GUCY1A2, GUK1, GULP1, GYG1, GZF1, H1-3, H2AC6, H2AZ1, H2BC18, H2BC5, H3-3B,
HABP4, HACE1, HADHB, HAGH, HARS1, HAX1, HBA1, HBB, HBG1, HCCS, HCN1, HDAC1, HDAC9, HDDC2, HDGF, HDGFL2, HEATR5B, HECW1, HECW2, HELZ, HENMT1, HEPACAM, HERC3, HERC6, HERPUD1,
HEY2, HHIP, HIBADH, HIBCH, HIF1A, HIF1AN, HIGD1A, HIGD2A, HINT1, HINT2, HINT3, HIP1, HIPK3, HIRIP3, HLA-A, HLA-B, HLA-DPA1, HLA-DRA, HLA-DRB1, HLA-DRB3, HLA-E, HLF, HLTF, HMBOX1, HMCES,
HMG20B, HMGB1, HMGB3, HMGCS2, HMGN1, HMGN2, HMGN3, HMGN5, HNRNPA0, HNRNPA1, HNRNPA2B1, HNRNPA3, HNRNPAB, HNRNPDL, HNRNPH1, HNRNPH2, HNRNPH3, HNRNPK, HNRNPLL, HNRNPR, HNRNPUL2, HOMER1, HOMER2, HOOK3, HPCA,
HPGDS, HPRT1, HPSE2, HS2ST1, HS3ST4, HS3ST5, HS6ST1, HS6ST3, HSBP1, HSD17B12, HSD17B6, HSDL1, HSF2, HSP90AA1, HSP90AB1, HSP90B1, HSPA1A, HSPA1B, HSPA2, HSPA4, HSPA4L, HSPA5, HSPA8, HSPA9, HSPB1,
HSPB8, HSPD1, HSPE1, HSPH1, HTATSF1, HTR5A, HTRA1, HYCC1, HYCC2, HYOU1, HYPK, IAH1, IARS1, IARS2, ID4, IDI1, IER3, IFFO2, IFIT3, IFITM2, IFITM3, IFNAR1, IFT22, IFT38, IFT52,
IFT54, IFT74, IGF2R, IGFBP3, IGFBP7, IGIP, IGSF21, IL13RA1, IL13RA2, IL17D, IL1RAPL1, IL4R, ILF2, IMPDH2, INA, INCENP, ING4, INKA2, INO80B, INPP1, INPP4A, INPP5F, INSIG2, INTS8, INTU,
IPCEF1, IPO8, IQCB1, IQCJ, IRAG1, IREB2, IRF2, IRF2BP2, IRF8, IRF9, IRS2, ISCU, IST1, ITCH, ITGA6, ITGAV, ITGB8, ITM2A, ITM2B, ITPK1, ITPR1, ITPR2, ITPRIPL2, ITSN1, ITSN2,
JAK1, JAK2, JAKMIP1, JAKMIP2, JAM3, JAZF1, JDP2, JKAMP, JMJD6, JMY, JPH3, JPH4, JUN, KALRN, KANK2, KANSL3, KARS1, KAT6B, KAT7, KATNAL1, KBTBD6, KCNA2, KCNA4, KCNAB1, KCNB2,
KCNC2, KCNC4, KCND2, KCNIP4, KCNJ10, KCNJ3, KCNJ4, KCNJ6, KCNJ9, KCNMA1, KCNMB4, KCNQ5, KCNV1, KCTD10, KCTD16, KCTD2, KCTD3, KCTD9, KDM1A, KDM4C, KDM5A, KDM5B, KDR, KIAA0232, KIAA1217,
KIAA1549L, KIF16B, KIF1A, KIF1B, KIF21B, KIF3A, KIF5A, KIF5C, KIFAP3, KIN, KLC1, KLF3, KLF6, KLHDC2, KLHL11, KLHL12, KLHL15, KLHL20, KLHL24, KLHL28, KLHL4, KLHL42, KLHL5, KLHL7, KLHL8,
KMT2A, KMT2C, KMT5B, KMT5C, KNOP1, KNSTRN, KPNA1, KPNA4, KPNA5, KRCC1, KRIT1, KRR1, KRT18, KRT222, KRTCAP2, KTN1, KXD1, LACC1, LACTB2, LAMB1, LAMC1, LAMP1, LAMP5, LAMTOR1, LAMTOR5,
LANCL1, LANCL2, LAP3, LAPTM4A, LAPTM4B, LAPTM5, LARGE1, LARP1, LARP4B, LARP6, LARS2, LASP1, LATS1, LCA5, LCOR, LDHA, LDLRAD4, LDOC1, LEO1, LETM1, LGALS3, LGALS8, LGI4, LGMN, LHFPL3,
LHFPL6, LIFR, LIG4, LIMA1, LIMCH1, LIMK1, LIN7A, LIN7C, LINGO1, LIX1, LLPH, LMAN1, LMBRD1, LMBRD2, LMNB1, LMO7, LMTK2, LNPEP, LNPK, LOC102723553, LOC102724560, LOC112694756, LONRF2, LPCAT1, LPCAT2,
LPL, LRCH3, LRFN5, LRIG2, LRIG3, LRP11, LRP1B, LRP6, LRRC4, LRRC47, LRRC57, LRRC8A, LRRC8B, LRRC8D, LRRFIP2, LRRN1, LRRTM3, LRRTM4, LSM14B, LSM3, LSM8, LTV1, LUC7L, LUC7L3, LUZP2,
LY6E, LY96, LYPD1, LYPLAL1, LYSET, LYSMD3, LYST, LZTFL1, M6PR, MACF1, MACO1, MAD2L1, MAF, MAFF, MAGED1, MAGED4, MAGEH1, MAGT1, MAK16, MALSU1, MAN1A1, MAN2A2, MANBA, MANBAL, MAOB,
MAP1B, MAP1LC3A, MAP1LC3B, MAP3K13, MAP3K2, MAP3K4, MAP3K5, MAP3K7, MAP4, MAP4K3, MAP4K4, MAP6, MAP7D1, MAP7D2, MAP9, MAPK3, MAPK4, MAPK6, MAPK8, MAPKAP1, MAPKAPK5, MAPT, MARCHF7, MARCKS, MARCKSL1,
MARF1, MARK1, MARK2, MAT2A, MAT2B, MAZ, MBIP, MCCC2, MCEE, MCF2L2, MCM3AP, MCM6, MDC1, MDH2, MDM2, MDM4, MDN1, MDP1, MEA1, MED11, MED12L, MED13L, MED20, MED21, MED4,
MED6, MED9, MEF2A, MEF2C, MEF2D, MEGF8, MEGF9, MESD, METTL6, METTL9, MEX3C, MFSD6, MGA, MGAT4A, MGAT4C, MGAT5, MGST1, MGST3, MIA3, MICOS10, MICU3, MIER1, MIGA1, MINDY2, MINK1,
MIS12, MITD1, MKKS, MKLN1, MLF2, MLH3, MLIP, MLLT11, MLLT3, MMADHC, MNAT1, MNS1, MOAP1, MOB1B, MOBP, MORC3, MORF4L1, MORF4L2, MORN2, MORN4, MOXD1, MPC1, MPHOSPH9, MPRIP, MPV17L,
MPZL2, MRFAP1, MRFAP1L1, MRGBP, MRO, MRPL1, MRPL10, MRPL16, MRPL17, MRPL21, MRPL3, MRPL32, MRPL34, MRPL36, MRPL43, MRPL46, MRPL51, MRPL52, MRPL58, MRPS16, MRPS17, MRPS21, MRPS22, MRPS30, MRPS31,
MRPS6, MRPS9, MRTFA, MS4A6A, MSANTD3, MSANTD4, MSH2, MSH6, MSI2, MSL1, MSL2, MSL3, MSMO1, MT1E, MT1F, MT1X, MT2A, MT3, MTA2, MTA3, MTCH1, MTERF2, MTERF4, MTFR1L, MTHFD1L,
MTIF3, MTM1, MTMR1, MTMR10, MTMR14, MTMR2, MTO1, MTPAP, MTPN, MTR, MTRES1, MTRF1L, MTX3, MXI1, MXRA7, MYCBP2, MYEF2, MYH10, MYH11, MYL12A, MYL12B, MYL6, MYL6B, MYO10, MYO1B,
MYO5A, MYSM1, MZT1, NAA15, NAA25, NAA30, NAA80, NAB1, NABP2, NACA, NADK, NAF1, NAIP, NALCN, NALF1, NAP1L1, NAP1L2, NAP1L3, NAP1L5, NAPB, NAPEPLD, NAPG, NARS1, NAV1, NCAM1,
NCAM2, NCBP1, NCEH1, NCK1, NCOA2, NCOA3, NCOA4, NCOA5, NCOA6, NCOR1, NCS1, NDEL1, NDFIP1, NDFIP2, NDRG1, NDRG2, NDRG3, NDRG4, NDUFA1, NDUFA10, NDUFA11, NDUFA12, NDUFA3, NDUFAB1, NDUFAF1
